# regulation of establishment of protein localization (GO:0070201)

Organism: Mus musculus
Source: miEAA, GO Annotations indirect mature

microRNAs (39):
mmu-let-7b-5p, mmu-miR-10a-5p, mmu-miR-10b-5p, mmu-miR-1195, mmu-miR-1199-5p, mmu-miR-124-3p, mmu-miR-129-5p, mmu-miR-17-5p, mmu-miR-183-5p, mmu-miR-188-5p, mmu-miR-1892, mmu-miR-1934-5p, mmu-miR-19a-3p, mmu-miR-19b-3p, mmu-miR-1b-3p, mmu-miR-297a-5p, mmu-miR-297b-5p, mmu-miR-297c-5p, mmu-miR-3089-5p, mmu-miR-324-3p, mmu-miR-339-5p, mmu-miR-3471, mmu-miR-362-5p, mmu-miR-425-5p, mmu-miR-466d-5p,
mmu-miR-466i-5p, mmu-miR-466k, mmu-miR-466l-5p, mmu-miR-5099, mmu-miR-5135, mmu-miR-541-5p, mmu-miR-590-3p, mmu-miR-675-3p, mmu-miR-706, mmu-miR-741-3p, mmu-miR-758-3p, mmu-miR-804, mmu-miR-876-5p, mmu-miR-9-5p
